DPP9 (Homo sapiens): relations recorded in curated interaction databases

DPP9 interacts with AARS1 (BioGRID) [PMID 22863883]; ABHD12 (IntAct/BioGRID) [PMID 26186194, 28514442, 33961781]; ABRAXAS2 (BioGRID) [PMID 33961781]; ACOT11 (BioGRID) [PMID 33961781]; AGTR1 (IntAct) [PMID 32814053]; ANKRD10 (IntAct/BioGRID) [PMID 28514442, 33961781]; AP2A2 (BioGRID) [PMID 35831314]; APOL2 (BioGRID) [PMID 33961781]; AR (BIND) [PMID 16137620]; ARHGAP25 (BioGRID) [PMID 26186194]; ATF2 (BIND) [PMID 15546613]; BABAM2 (BioGRID) [PMID 33961781]; BAG6 (IntAct) [PMID 32814053]; BCL11B (BioGRID) [PMID 33961781]; BLVRA (BIND) [PMID 16137620]; BRK1 (IntAct) [PMID 32814053]; CADM4 (BioGRID) [PMID 33961781]; CARM1 (BIND) [PMID 16137620]; CCDC102A (BioGRID) [PMID 33961781]; CDC6 (BIND) [PMID 16109380]; CIAO1 (BioGRID) [PMID 23891004]; CLDN11 (BIND) [PMID 15924147]; CLEC16A (BioGRID) [PMID 36538041]; CLEC5A (IntAct/BioGRID) [PMID 26186194, 28514442]; CLLU1-AS1 (BioGRID) [PMID 33961781].
DPP9 interacts with COL26A1 (IntAct) [PMID 32814053]; COPS5 (BioGRID) [PMID 31950832]; COX5B (BioGRID) [PMID 33961781]; CREBBP (BIND) [PMID 15829968]; CSNK2A2 (IntAct/BioGRID) [PMID 26496610]; CSPG5 (BioGRID) [PMID 33961781]; CTNNB1 (BIND) [PMID 15829968]; CYS1 (BioGRID) [PMID 33961781]; DCT (IntAct/BioGRID) [PMID 28514442, 33961781]; DLL1 (BioGRID) [PMID 33961781]; DMTN (IntAct/BioGRID) [PMID 26186194, 28514442, 33961781]; DNAJA2 (BioGRID) [PMID 33957083]; DNAJB6 (IntAct) [PMID 32814053]; DNAJC7 (BioGRID) [PMID 33957083]; DNALI1 (IntAct) [PMID 32814053]; DOK3 (BioGRID) [PMID 26186194]; DPP8 (BioGRID) [PMID 33961781]; DR1 (IntAct) [PMID 32814053]; DUS3L (BioGRID) [PMID 22863883]; E2F4 (BIND) [PMID 11799067, 15525513, 15782160]; EEF1D (IntAct) [PMID 32814053]; EEF2K (BioGRID) [PMID 22863883]; ELFN2 (BioGRID) [PMID 33961781]; ENSA (IntAct/BioGRID) [PMID 28514442, 33961781]; EP300 (BIND) [PMID 16137620].
DPP9 interacts with FAM163B (BioGRID) [PMID 33961781]; FAXC (BioGRID) [PMID 33961781]; FBXO32 (BioGRID) [PMID 33462405]; FLNA (BioGRID) [PMID 27614019]; FMR1 (IntAct) [PMID 32814053]; FOXF2 (BioGRID) [PMID 33961781]; GAGE2D (BioGRID) [PMID 33961781]; GAGE8 (BioGRID) [PMID 33961781]; GAS2L2 (BioGRID) [PMID 33961781]; GJD4 (BioGRID) [PMID 33961781]; GLB1L3 (BioGRID) [PMID 26186194]; GRIA2 (IntAct/BioGRID) [PMID 26496610]; GTF3C3 (IntAct) [PMID 32814053]; HMGA1 (BIND) [PMID 15924147]; HNRNPF (IntAct/BioGRID) [PMID 28514442]; HNRNPL (BioGRID) [PMID 28611215]; HOXB3 (BioGRID) [PMID 33961781]; HRAS (BioGRID) [PMID 30655611]; HSPA8 (BioGRID) [PMID 33961781]; IGFL1 (BioGRID) [PMID 33961781]; ISCA2 (BioGRID) [PMID 33961781]; JUN (BIND) [PMID 15546613]; KAT5 (BIND) [PMID 15829968]; KEAP1 (BioGRID) [PMID 33961781]; KLF11 (IntAct) [PMID 32814053].
DPP9 interacts with LCP1 (BioGRID) [PMID 35831314]; LPP (BioGRID) [PMID 22863883]; LRRC4 (IntAct/BioGRID) [PMID 28514442]; LRRK2 (IntAct) [PMID 31046837]; MBD3 (BIND) [PMID 14633992]; MCM5 (BIND) [PMID 16109380]; MECP2 (BIND) [PMID 14633992]; MED1 (BIND) [PMID 16137620]; MEGF9 (BioGRID) [PMID 33961781]; MRFAP1 (BioGRID) [PMID 33961781]; MTR (BioGRID) [PMID 22863883]; MYO6 (BioGRID) [PMID 26344197]; NCDN (BioGRID) [PMID 35831314]; NCOA1 (BIND) [PMID 16137620]; NCOA2 (BIND) [PMID 16137620]; NCOA3 (BIND) [PMID 16137620]; NEFL (IntAct/BioGRID) [PMID 28514442, 33961781]; NEK2 (IntAct/BioGRID) [PMID 28514442]; NIF3L1 (BioGRID) [PMID 22863883]; NPLOC4 (BioGRID) [PMID 22863883]; NSUN5P2 (BioGRID) [PMID 26186194]; NTRK1 (BioGRID) [PMID 25921289]; NTSR1 (BioGRID) [PMID 33961781]; NUDT2 (BioGRID) [PMID 35831314]; NUP58 (IntAct) [PMID 32814053].
DPP9 interacts with OPTN (IntAct) [PMID 32814053]; ORC1 (BIND) [PMID 16109380]; ORC2 (BIND) [PMID 15910003, 16109380]; ORC4 (BIND) [PMID 16109380]; PARD6A (IntAct/BioGRID) [PMID 26496610]; PLPPR2 (IntAct/BioGRID) [PMID 26186194, 28514442, 33961781]; POLR2A (BIND) [PMID 15899964]; POLR3H (BioGRID) [PMID 33961781]; PRDX1 (IntAct) [PMID 32814053]; PRKN (BioGRID) [PMID 35256949, 35509820]; PTGR3 (BioGRID) [PMID 33961781]; RBL2 (BIND) [PMID 15525513]; RPRD1B (BioGRID) [PMID 22863883]; RUVBL1 (BIND) [PMID 15829968]; SAE1 (BioGRID) [PMID 22863883]; SERPINB13 (BIND) [PMID 15829968]; SHMT2 (BioGRID) [PMID 33961781]; SLC16A8 (BioGRID) [PMID 33961781]; SLC2A7 (BioGRID) [PMID 33961781]; SNAI1 (IntAct/BioGRID) [PMID 26186194, 28514442, 33961781]; SNRPB (IntAct) [PMID 32814053]; SP1 (BIND) [PMID 15838506]; SPDYC (BioGRID) [PMID 33961781]; SPRED2 (IntAct/BioGRID) [PMID 28514442, 33961781]; SRP9 (IntAct) [PMID 32814053].
DPP9 interacts with ST3GAL3 (IntAct) [PMID 32814053]; STAT2 (IntAct/BioGRID) [PMID 28514442, 33961781]; STAT5B (BioGRID) [PMID 22863883]; STOX1 (IntAct/BioGRID) [PMID 28514442]; SURF2 (BioGRID) [PMID 22863883]; SYK (BioGRID) [PMID 27614019]; TAF1 (BIND) [PMID 15899964, 15988478]; TAFA3 (IntAct/BioGRID) [PMID 28514442]; TARDBP (IntAct) [PMID 32814053]; TBP (BIND) [PMID 16137620]; THG1L (BioGRID) [PMID 22863883]; TIMM50 (IntAct/BioGRID) [PMID 28514442, 33961781]; TKT (IntAct/BioGRID) [PMID 28514442]; TMCO6 (IntAct/BioGRID) [PMID 26186194, 28514442, 33961781]; TOM1L1 (BioGRID) [PMID 22863883]; TP53 (BIND/BioGRID) [PMID 16009130, 32807901]; TP53RK (BioGRID) [PMID 22863883]; TP73 (BIND) [PMID 15893728]; TRIM25 (BioGRID) [PMID 29117863]; TRIM67 (BioGRID) [PMID 36215168]; TRMT1 (IntAct/BioGRID) [PMID 28514442]; UQCRB (IntAct) [PMID 32814053]; XRCC5 (BIND) [PMID 15910003]; ZNF664 (BioGRID) [PMID 33961781]; ZNF69 (BioGRID) [PMID 33961781].